# negative regulation of protein localization to nucleus

Organism: Candida parapsilosis CDC317
Source: Gene Ontology annotations
Aspect: biological process
Evidence codes: IEA electronic annotation

Any process that stops, prevents or reduces the frequency, rate or extent of protein localization to nucleus.

Genes annotated directly (1):
- RCK2 (serine/threonine protein kinase): acts upstream of or within, IEA

Further genes annotated to more specific terms (1):
SHA3

Identifier: GO:1900181
Synonyms: down regulation of protein localisation to nucleus; down regulation of protein localization in cell nucleus; down regulation of protein localization in nucleus; down regulation of protein localization to nucleus; down-regulation of protein localisation to nucleus; down-regulation of protein localization in cell nucleus
Parent terms: is a regulation of protein localization to nucleus; is a negative regulation of protein localization
Regulates: negatively regulates protein localization to nucleus
Child terms with annotated genes: negative regulation of protein import into nucleus (1)
